response to ether
Mus musculus, Gene Ontology annotations

Any process that results in a change in state or activity of a cell or an organism (in terms of movement, secretion, enzyme production, gene expression, etc.) as a result of a ether stimulus.

Identifier: GO:0045472
Parent terms: is a response to oxygen-containing compound
Child terms with annotated genes: cellular response to ether (14); response to rapamycin (8); response to diphenyl ether (1); response to fenofibrate (2); response to 2-O-acetyl-1-O-hexadecyl-sn-glycero-3-phosphocholine (1); response to ionomycin (7); response to curcumin (3)
Aspect: biological process
Evidence codes: IEA electronic annotation

Genes annotated directly (3):
- Crh (corticotropin releasing hormone): involved in, IEA
- Mdm2 (MDM2 proto-oncogene): involved in, IEA
- Oxt (oxytocin): involved in, IEA

Further genes annotated to more specific terms (23):
Abcb4, Arpc2, Cav3, Cdk4, Cfl1, Cyp1a1, Foxp1, Foxp3, Golph3, Hnf1a, Hnrnpd, Ifitm5, Larp1, Lipa, Lrrk2, Nfatc4, Plcb1, Plcg1, Prkn, Ptafr, Ucp3, Zc3h12a, Zfp683
